protein localization to early endosome
Caenorhabditis elegans, Gene Ontology annotations

A process in which a protein is transported to, or maintained in, a location within an early endosome.

Identifier: GO:1902946
Synonyms: protein localisation in early endosome; protein localisation to early endosome; protein localization in early endosome
Parent terms: is a protein localization to endosome
Aspect: biological process
Evidence codes: IDA direct assay; IMP mutant phenotype

Genes annotated directly (3):
- lin-10 (Protein lin-10): involved in, IMP (occurs in ventral cord neuron) PMID:22213799
- fhip-1 (FHIP family protein C05D11.8): involved in, IDA (has input zyg-12) PMID:39718769
- ubc-19 (UBC core domain-containing protein): involved in, IDA (has input zyg-12) PMID:39718769
